GO term: mismatch base pair DNA N-glycosylase activity
Species: Aspergillus nidulans FGSC A4
Database: Gene Ontology annotations
Description: Catalysis of the removal of single bases present in mismatches by the cleavage the N-C1' glycosidic bond between the target damaged DNA base and the deoxyribose sugar. The reaction releases a free base and leaves an apurinic/apyrimidinic (AP) site.
Identifier: GO:0000700
Parent terms: is a DNA N-glycosylase activity
Child terms with annotated genes: pyrimidine-specific mismatch base pair DNA N-glycosylase activity (1)
Aspect: molecular function
Evidence codes: IEA electronic annotation

Genes annotated directly (1):
- ANIA_05479 (mismatch-specific DNA-glycosylase): enables, IEA
